Relations of Homo sapiens PITRM1 in curated interaction databases, through Pathway Commons

PITRM1 interacts with ABCE1 (BioGRID) [PMID 35831314]; ABHD10 (BioGRID) [PMID 31536960]; ACLY (BioGRID) [PMID 35831314]; ACSF2 (BioGRID) [PMID 31536960]; AGO4 (BioGRID) [PMID 33961781]; ALDH9A1 (BioGRID) [PMID 35831314]; AMPD2 (BioGRID) [PMID 33961781]; ARHGAP24 (BioGRID) [PMID 36168627]; ARHGEF16 (BioGRID) [PMID 35831314]; ARPC3 (IntAct/BioGRID) [PMID 27173435]; ASS1 (BioGRID) [PMID 31536960]; BCL2L12 (BioGRID) [PMID 33961781]; BIRC3 (BioGRID) [PMID 30948266]; BOLA3 (BioGRID) [PMID 27499296]; C15orf48 (BioGRID) [PMID 27499296]; C9orf152 (BioGRID) [PMID 33961781]; C9orf163 (BioGRID) [PMID 33961781]; CA5A (BioGRID) [PMID 33961781]; CACYBP (BioGRID) [PMID 35831314]; CCL22 (IntAct/BioGRID) [PMID 28514442, 33961781]; CCNF (BioGRID) [PMID 36114006]; CEMP1 (BioGRID) [PMID 33961781]; CFAP107 (BioGRID) [PMID 33961781]; CFAP68 (BioGRID) [PMID 33961781]; CFL2 (BioGRID) [PMID 31536960].
PITRM1 interacts with CFTR (IntAct) [PMID 36012204]; CGB2 (IntAct/BioGRID) [PMID 28514442, 33961781]; CHCHD10 (BioGRID) [PMID 27499296]; CHCHD2 (BioGRID) [PMID 27499296]; CHMP2A (BioGRID) [PMID 35831314]; CILK1 (BioGRID) [PMID 33961781]; CISD3 (BioGRID) [PMID 27499296]; CLPP (BioGRID) [PMID 31056398, 32628020]; COQ10B (BioGRID) [PMID 27499296]; COQ7 (BioGRID) [PMID 27499296]; COQ8B (BioGRID) [PMID 27499296]; CS (BioGRID) [PMID 34079125]; DDX1 (BioGRID) [PMID 35831314]; DDX41 (BioGRID) [PMID 26344197]; DDX6 (BioGRID) [PMID 35831314]; DEFB104A (IntAct/BioGRID) [PMID 28514442, 33961781]; DEFB104B (IntAct/BioGRID) [PMID 28514442, 33961781]; DERA (BioGRID) [PMID 35831314]; DHRS4 (BioGRID) [PMID 27499296]; DKK1 (BioGRID) [PMID 33961781]; DLD (BioGRID) [PMID 31536960]; DUSP23 (BioGRID) [PMID 28675297]; EPS15 (HPRD) [PMID 11381094]; EPS15L1 (HPRD) [PMID 11381094]; ESRP2 (BioGRID) [PMID 35831314].
PITRM1 interacts with FBXL19 (BioGRID) [PMID 33961781]; FFAR1 (BioGRID) [PMID 33961781]; GATD3 (BioGRID) [PMID 27499296]; HDHD3 (BioGRID) [PMID 26344197]; HOXA7 (BioGRID) [PMID 33961781]; HOXB1 (BioGRID) [PMID 33961781]; HSCB (IntAct/BioGRID) [PMID 28380382]; HTRA2 (BioGRID) [PMID 31536960]; IGF2BP2 (BioGRID) [PMID 35831314]; IMMP2L (IntAct/BioGRID) [PMID 31617661]; ITSN1 (HPRD) [PMID 11381094]; KLF3 (IntAct/BioGRID) [PMID 35140242]; KLF8 (IntAct/BioGRID) [PMID 35140242]; KRT81 (BioGRID) [PMID 33961781]; KRT86 (BioGRID) [PMID 33961781]; KRTAP13-2 (BioGRID) [PMID 33961781]; KRTAP19-6 (BioGRID) [PMID 33961781]; LACTB (BioGRID) [PMID 27499296]; LGALS9 (BioGRID) [PMID 31995728]; LNP1 (BioGRID) [PMID 33961781]; LRRK2 (IntAct) [PMID 31046837]; LSM12 (BioGRID) [PMID 35831314]; LYRM1 (BioGRID) [PMID 27499296]; MAPK8 (BioGRID) [PMID 35831314]; MAPKAPK3 (BioGRID) [PMID 35831314].
PITRM1 interacts with MCUR1 (BioGRID) [PMID 32877691]; METTL17 (BioGRID) [PMID 32877691]; MRPL12 (BioGRID) [PMID 22939629]; MSI2 (BioGRID) [PMID 35831314]; NAV3 (BioGRID) [PMID 33961781]; NBR2 (BioGRID) [PMID 33961781]; NDUFAF4 (BioGRID) [PMID 27499296]; NDUFS3 (BioGRID) [PMID 27499296]; NDUFS7 (BioGRID) [PMID 33961781]; NDUFV2 (BioGRID) [PMID 22939629]; NFU1 (BioGRID) [PMID 31536960]; NID2 (BioGRID) [PMID 33961781]; NIT1 (BioGRID) [PMID 27499296]; NME4 (BioGRID) [PMID 27499296]; NUDT3 (BioGRID) [PMID 35831314]; NUFIP2 (BioGRID) [PMID 35831314]; ODAPH (BioGRID) [PMID 33961781]; OGDHL (BioGRID) [PMID 33961781]; PAK4 (IntAct/BioGRID) [PMID 32707033]; PAK5 (BioGRID) [PMID 27499296]; PAPLN (BioGRID) [PMID 33961781]; PAX4 (BioGRID) [PMID 33961781]; PCARE (IntAct/BioGRID) [PMID 27173435]; PDHA1 (BioGRID) [PMID 34079125]; PLEKHG6 (BioGRID) [PMID 33961781].
PITRM1 interacts with PMVK (BioGRID) [PMID 35831314]; PPM1K (BioGRID) [PMID 27499296]; PRDX5 (BioGRID) [PMID 31536960]; PRDX6 (BioGRID) [PMID 22939629]; PREP (BioGRID) [PMID 35831314]; PRKCSH (IntAct/BioGRID) [PMID 26186194, 28514442, 33961781]; PRKN (BioGRID) [PMID 35509820]; PRR27 (BioGRID) [PMID 33961781]; PTPN7 (BioGRID) [PMID 28675297]; PYGB (BioGRID) [PMID 35831314]; PYGL (BioGRID) [PMID 35831314]; RARS2 (IntAct/BioGRID) [PMID 26186194, 28514442]; REG4 (BioGRID) [PMID 33961781]; REXO2 (BioGRID) [PMID 31536960]; RIF1 (BioGRID) [PMID 22939629]; SDHAF4 (BioGRID) [PMID 27499296]; SEPHS2 (BioGRID) [PMID 35831314]; SH2D4A (BioGRID) [PMID 35831314]; SIRT4 (IntAct) [PMID 25525879]; SLC25A10 (BioGRID) [PMID 33961781]; SNHG29 (BioGRID) [PMID 33961781]; SNX17 (BioGRID) [PMID 33961781]; SOD2 (BioGRID) [PMID 31536960]; SP1 (IntAct/BioGRID) [PMID 35140242]; SP7 (IntAct/BioGRID) [PMID 35140242].
PITRM1 interacts with SPATA20 (BioGRID) [PMID 31536960]; SPATA24 (BioGRID) [PMID 33961781]; SPINK14 (BioGRID) [PMID 33961781]; SPINK2 (BioGRID) [PMID 33961781]; SUCLA2 (BioGRID) [PMID 31536960]; SUCLG1 (BioGRID) [PMID 31536960]; SUCLG2 (BioGRID) [PMID 22939629]; SYT1 (HPRD) [PMID 11381094]; SYT2 (HPRD) [PMID 11381094]; TEKT3 (IntAct/BioGRID) [PMID 28514442, 33961781]; TERF2 (BioGRID) [PMID 20811636]; THOP1 (BioGRID) [PMID 35831314]; TIAL1 (BioGRID) [PMID 33961781]; TRIM67 (BioGRID) [PMID 36215168]; TRUB2 (BioGRID) [PMID 27499296]; UFM1 (IntAct/BioGRID) [PMID 27173435]; VAPB (BioGRID) [PMID 22939629]; VASP (IntAct/BioGRID) [PMID 27173435]; VIRMA (BioGRID) [PMID 29507755]; WARS1 (BioGRID) [PMID 35831314]; ZRANB1 (BioGRID) [PMID 35944360].